Mullus surmuletus: curated Gene Ontology annotations
Source: UniProt-GOA
Evidence codes: EXP inferred from experiment; IDA direct assay; ISS sequence or structural similarity

chromosome (cellular component, GO:0005694)
- pl (Protamine-like protein): located in, EXP PMID:16965539

membrane (cellular component, GO:0016020)
- rho (Rhodopsin): located in, ISS

nucleus (cellular component, GO:0005634)
- pl: located in, IDA PMID:16965539

photoreceptor disc membrane (cellular component, GO:0097381)
- rho: located in, ISS

plasma membrane (cellular component, GO:0005886)
- rho: located in, ISS

G protein-coupled opsin signaling pathway (biological process, GO:0016056)
- rho: involved in, ISS

absorption of visible light (biological process, GO:0016038)
- rho: involved in, ISS

sperm DNA condensation (biological process, GO:0035092)
- pl: involved in, IDA PMID:16965539

transducin-mediated opsin signaling pathway (biological process, GO:0141190)
- rho: involved in, ISS

11-cis retinal binding (molecular function, GO:0005502)
- rho: enables, ISS

DNA binding (molecular function, GO:0003677)
- pl: enables, IDA PMID:16965539

G protein-coupled photoreceptor activity (molecular function, GO:0008020)
- rho: enables, ISS
